Cell type: Endothelial cells, Testicle
Species: Mus musculus
Database: singleCellBase
Subtypes: Vascular endothelial cells
Papers: Staged developmental mapping and X chromosome transcriptional dynamics during Mouse spermatogenesis
Tissue: Testicle

Markers, PMID 30890697 (1):
Tm4sf1
